Organism: Danio rerio
Source: Gene Ontology annotations
Aspect: biological process
Evidence codes: IBA biological aspect of ancestor

Genes annotated directly (1):
- rhbdf1a (rhomboid 5 homolog 1a (Drosophila)): involved in, IBA

Further genes annotated to more specific terms (21):
mtnr1ba si:ch211-132f19.7 chga gcga rhbdf1b mcu mtnr1bb si:dkey-206f10.1 uqcc2 tmem181 rfx6 syt7b rfx3 ier3ip1 pofut3 pofut4 gck si:dkey-211g8.9 syt7a aacs gcgb

GO term: regulation of protein secretion
Any process that modulates the frequency, rate or extent of the controlled release of a protein from a cell.
Identifier: GO:0050708
Parent terms: is a regulation of protein transport; is a regulation of secretion by cell
Regulates: regulates protein secretion
Child terms with annotated genes: negative regulation of protein secretion (3); positive regulation of protein secretion (13); regulation of insulin secretion (16); regulation of Wnt protein secretion (1)
